# GO0031941 filamentous actin

Organism: Mus musculus
Source: miEAA, miRWalk GO mature

microRNAs (16):
- mmu-miR-758-3p
- mmu-miR-9-5p
- mmu-miR-124-3p
- mmu-miR-297a-5p
- mmu-miR-541-5p
- mmu-let-7b-5p
- mmu-miR-15a-5p
- mmu-miR-7b-5p
- mmu-miR-324-3p
- mmu-miR-340-5p
- mmu-miR-425-5p
- mmu-miR-362-5p
- mmu-miR-145a-5p
- mmu-miR-181a-5p
- mmu-miR-223-3p
- mmu-miR-301b-3p
